Organism: Gallus gallus
Source: Gene Ontology annotations
Aspect: biological process
Evidence codes: IBA biological aspect of ancestor

Genes annotated directly (1):
- LHCGR (luteinizing hormone/choriogonadotropin receptor): involved in, IBA

Further genes annotated to more specific terms (8):
- TGFB1 (transforming growth factor beta 1)
- FZD4 (frizzled class receptor 4)
- NRIP1 (nuclear receptor interacting protein 1)
- FSHR (follicle stimulating hormone receptor)
- SLIT2 (slit guidance ligand 2)
- SLIT3 (slit guidance ligand 3)
- FSHB (follicle stimulating hormone beta subunit)
- INHBA (inhibin beta A subunit)

GO term: ovulation cycle process
A process involved in the sexual cycle seen in females, often with physiologic changes in the endometrium that recur at regular intervals during the reproductive years.
Identifier: GO:0022602
Parent terms: is a reproductive process; is a rhythmic process; part of ovulation cycle
Child terms with annotated genes: ovulation from ovarian follicle (1); ovarian follicle rupture (1); luteinization (3); luteolysis (2); follicle-stimulating hormone signaling pathway (2); progesterone secretion (3)
